Gene list: TG(14:1(9Z)/22:5(4Z,7Z,10Z,13Z,16Z)/20:3n6)
Species: Homo sapiens
Database: Harmonizome dataset HMDB Metabolites of Enzymes
Link: http://www.hmdb.ca/metabolites/HMDB48241
Set type: metabolite
Association: protein-metabolite associations by manual literature curation
Measurement: association by literature curation

Genes (34):
APOA1, APOA4, APOA5, APOB, APOC3, APOE, CD36, CEL, CES1, CETP, CPT1A, CPT1B, CPT2, DGAT1, DGAT2, LIPA, LIPC, LIPE, LIPF, LIPG, LPL, MGLL, MOGAT1, MOGAT2, MOGAT3,
MTTP, P4HB, PLB1, PNLIP, PNLIPRP1, PNLIPRP2, PNPLA3, PNPLA4, SLC27A1
